Set: GOBP_REGULATION_OF_MITOCHONDRIAL_ELECTRON_TRANSPORT_NADH_TO_UBIQUINONE
Species: Homo sapiens
Database: MSigDB 2026.2.Hs, GO biological process
Description: regulation of mitochondrial electron transport, NADH to ubiquinone
Exact source: GO:1902956

Members (6):
COXFA4L2 ISCU MIR210 PARK7 PINK1 SNCA
